Relations of Homo sapiens H3-3B in curated interaction databases, through Pathway Commons (part 2 of 2)

H3-3B interacts with MAZ (BioGRID) [PMID 36089195]; MBD3 (BioGRID) [PMID 36089195]; MBD4 (BioGRID) [PMID 36089195]; MCM10 (BioGRID) [PMID 36089195]; MCM2 (IntAct/DIP/BioGRID) [PMID 25963833, 26167883, 33961781]; MCM4 (BioGRID) [PMID 33961781]; MCM5 (BioGRID) [PMID 25963833]; MCM6 (BioGRID) [PMID 33961781]; MCM7 (BioGRID) [PMID 33961781]; MDC1 (BioGRID) [PMID 36089195]; MDM2 (BIND) [PMID 15616580]; MEAF6 (BioGRID) [PMID 36089195]; MECP2 (BIND/BioGRID) [PMID 15669143, 36089195]; MED1 (BioGRID) [PMID 36089195]; MED13 (BIND) [PMID 15616580]; MEN1 (BioGRID) [PMID 36089195]; METAP2 (BIND/BioGRID) [PMID 15616580, 36089195]; MGA (BioGRID) [PMID 36089195]; MGMT (BioGRID) [PMID 36089195]; MIDEAS (BioGRID) [PMID 36089195]; MIS12 (BioGRID) [PMID 36089195]; MKI67 (BioGRID) [PMID 36089195]; MLH1 (BioGRID) [PMID 36089195]; MLLT3 (BioGRID) [PMID 25417107]; MLLT6 (BioGRID) [PMID 36089195].
H3-3B interacts with MMS22L (BioGRID) [PMID 33961781]; MORC2 (BioGRID) [PMID 36089195]; MORC3 (BioGRID) [PMID 36089195]; MORF4L1 (BioGRID) [PMID 36089195]; MORF4L2 (BioGRID) [PMID 36089195]; MPHOSPH6 (BioGRID) [PMID 36089195]; MPHOSPH8 (BioGRID) [PMID 35831314, 36089195]; MRGBP (BioGRID) [PMID 36089195]; MSH2 (BioGRID) [PMID 36089195]; MSH3 (BioGRID) [PMID 36089195]; MSH6 (IntAct/BioGRID) [PMID 26496610, 36089195]; MSL1 (BioGRID) [PMID 36089195]; MTA1 (BioGRID) [PMID 36089195]; MTA2 (IntAct/BioGRID) [PMID 18485871, 36089195]; MTA3 (BioGRID) [PMID 36089195]; MTCP1 (BIND) [PMID 15669143]; MTMR1 (BIND) [PMID 15669143]; MYBL2 (BIND/BioGRID) [PMID 15616580, 36089195]; MYC (IntAct/BioGRID) [PMID 21150319, 32140074, 35013218]; MYCN (BioGRID) [PMID 35013218]; MYH9 (BioGRID) [PMID 35831314]; MYLK2 (IntAct/BioGRID) [PMID 31980649]; MYSM1 (BioGRID) [PMID 36089195]; NAB2 (BIND) [PMID 15616580]; NACC1 (BioGRID) [PMID 36089195].
H3-3B interacts with NASP (IntAct/BioGRID) [PMID 14718166, 20504901, 25416956, 28514442, 33961781, 35831314 and 1 more]; NAT10 (BioGRID) [PMID 36089195]; NCAPD3 (IntAct) [PMID 29028794]; NCBP1 (BioGRID) [PMID 36089195]; NCBP3 (BioGRID) [PMID 36089195]; NCL (BioGRID) [PMID 17403666]; NCOR1 (HPRD) [PMID 16917504]; NCOR2 (BIND) [PMID 15616580]; NEDD4 (BioGRID) [PMID 28300060]; NEDD8-MDP1 (BioGRID) [PMID 36089195]; NEK1 (BIND) [PMID 15616580]; NELFB (BioGRID) [PMID 36089195]; NFATC2IP (BioGRID) [PMID 36089195]; NFIA (BioGRID) [PMID 36089195]; NFIC (BioGRID) [PMID 36089195]; NFRKB (BioGRID) [PMID 36089195]; NFS1 (BIND) [PMID 15616580]; NIBAN2 (BioGRID) [PMID 22863883]; NIP7 (BioGRID) [PMID 36089195]; NIPBL (BioGRID) [PMID 36089195]; NKX2-1 (BioGRID) [PMID 36089195]; NME2 (BioGRID) [PMID 36089195]; NMNAT1 (BioGRID) [PMID 36089195]; NOC2L (IntAct) [PMID 16322561]; NOL4 (BioGRID) [PMID 36089195].
H3-3B interacts with NOP14 (BioGRID) [PMID 36089195]; NOP56 (BIND) [PMID 15616580]; NOS3 (IntAct/BioGRID) [PMID 21163940]; NPAT (BioGRID) [PMID 36089195]; NR2C1 (BioGRID) [PMID 36089195]; NR2C2 (BioGRID) [PMID 30463901, 36089195]; NSD1 (BioGRID) [PMID 36089195]; NSD2 (BioGRID) [PMID 36089195]; NSD3 (BioGRID) [PMID 36089195]; NSL1 (BioGRID) [PMID 36089195]; NTHL1 (BioGRID) [PMID 36089195]; NTS (BIND) [PMID 15616580]; NUDC (BioGRID) [PMID 22863883]; NUMA1 (BioGRID) [PMID 35271311, 36089195]; NUSAP1 (BioGRID) [PMID 36089195]; NVL (BioGRID) [PMID 36089195]; OGT (BioGRID) [PMID 36089195]; ORC2 (BioGRID) [PMID 36089195]; ORC4 (BioGRID) [PMID 36089195]; ORC5 (BioGRID) [PMID 36089195]; PAPOLG (BioGRID) [PMID 36089195]; PARP1 (DIP/BioGRID/HPRD) [PMID 17158748, 17403666, 19666485, 20504901, 20525793, 28190768 and 1 more]; PARP10 (BIND/HPRD) [PMID 15674325]; PARP2 (DIP/BioGRID) [PMID 19666485, 20504901, 28190768, 33961781]; PAWR (BioGRID) [PMID 22863883].
H3-3B interacts with PAX6 (BioGRID) [PMID 36089195]; PBRM1 (BioGRID) [PMID 36089195]; PCGF1 (BioGRID) [PMID 36089195]; PCGF6 (BioGRID) [PMID 36089195]; PCYT1A (BioGRID) [PMID 36089195]; PDGFC (BIND) [PMID 15616580]; PDGFRA (IntAct/BioGRID) [PMID 26496610]; PDHA1 (IntAct/BioGRID) [PMID 29128334]; PDS5A (BioGRID) [PMID 36089195]; PDS5B (BioGRID) [PMID 36089195]; PELP1 (IntAct/BioGRID) [PMID 20448663, 27626385]; PEMT (BioGRID) [PMID 33961781]; PFDN5 (BIND) [PMID 15616580]; PHACTR3 (IntAct/BioGRID) [PMID 28330616]; PHAX (BioGRID) [PMID 35831314, 36089195]; PHF14 (BioGRID/HPRD) [PMID 17158748, 36089195]; PHF2 (BioGRID) [PMID 36089195]; PHF20L1 (BioGRID) [PMID 36089195]; PHF21A (IntAct) [PMID 20953165]; PHF3 (BioGRID) [PMID 36089195]; PHF8 (BioGRID) [PMID 36089195]; PHIP (BioGRID) [PMID 29089422, 36089195]; PIAS1 (BioGRID) [PMID 34537242, 36089195]; PIAS2 (BioGRID) [PMID 36089195]; PIAS4 (BioGRID) [PMID 36089195].
H3-3B interacts with PIM1 (BioGRID) [PMID 28620180]; PINX1 (BioGRID) [PMID 36089195]; PITX1 (BioGRID) [PMID 36089195]; PKD2 (BIND) [PMID 15616580]; PKM (IntAct) [PMID 24606918]; PLCB1 (BIND) [PMID 15616580]; PML (BioGRID) [PMID 23222847]; PMS1 (BioGRID) [PMID 36089195]; POGZ (BioGRID) [PMID 36089195]; POLA1 (BIND/BioGRID) [PMID 15669143, 36089195]; POLA2 (BioGRID) [PMID 36089195]; POLH (BioGRID) [PMID 36089195]; POLK (IntAct/BioGRID) [PMID 26496610]; POU2F1 (BioGRID) [PMID 36089195]; PPAN (BioGRID) [PMID 36089195]; PPIL2 (BioGRID) [PMID 36089195]; PPM1D (BioGRID) [PMID 23828041]; PPM1G (BioGRID) [PMID 36089195]; PPP1CA (BioGRID) [PMID 23828041]; PPP1CB (BioGRID) [PMID 23828041]; PPP1R10 (BioGRID) [PMID 36089195]; PPP6R3 (BioGRID) [PMID 35831314]; PPTC7 (BioGRID) [PMID 33961781]; PRDM15 (BioGRID) [PMID 36089195]; PRDM2 (BioGRID) [PMID 36089195].
H3-3B interacts with PRDX4 (BIND) [PMID 15669143]; PRKACB (BioGRID) [PMID 34244791]; PRKDC (BioGRID) [PMID 20504901]; PRKN (BioGRID) [PMID 32929329, 35509820]; PRMT5 (BioGRID/HPRD) [PMID 17158748, 35831314]; PRPF31 (BioGRID) [PMID 36089195]; PSIP1 (BioGRID) [PMID 36089195]; PSMA6 (BioGRID) [PMID 36089195]; PTPN1 (BIND) [PMID 15616580]; PTPN13 (BIND) [PMID 15616580]; PUF60 (BioGRID) [PMID 22863883]; PWWP2A (BioGRID) [PMID 36089195]; QSER1 (BioGRID) [PMID 36089195]; RAB14 (BioGRID) [PMID 36089195]; RAB35 (BioGRID) [PMID 34079125]; RAB39B (BioGRID) [PMID 33961781]; RAB5C (IntAct/BioGRID) [PMID 26496610]; RACGAP1 (BioGRID) [PMID 36089195]; RAD18 (BioGRID) [PMID 36089195]; RAD21 (BioGRID) [PMID 36089195]; RAD23B (BioGRID) [PMID 36089195]; RAD51AP1 (BioGRID) [PMID 36089195]; RADX (BioGRID) [PMID 36089195]; RAI1 (BioGRID) [PMID 36089195]; RALBP1 (IntAct/BioGRID) [PMID 31980649].
H3-3B interacts with RAN (HPRD) [PMID 17158748]; RAP2C (BIND) [PMID 15669143]; RASAL1 (BIND) [PMID 15616580]; RB1 (BioGRID) [PMID 36089195]; RBAK (BioGRID) [PMID 36089195]; RBBP4 (IntAct/BioGRID) [PMID 14718166, 18485871, 19410545, 27705803, 33961781, 35831314 and 1 more]; RBBP5 (IntAct/BioGRID) [PMID 19556245, 36089195]; RBBP7 (IntAct/BioGRID) [PMID 18485871, 27705803, 33961781, 35831314, 36089195]; RBL1 (BIND) [PMID 15616580]; RBM11 (BioGRID) [PMID 36089195]; RBM34 (BioGRID) [PMID 36089195]; RBM39 (BIND) [PMID 15616580]; RBPJ (BioGRID) [PMID 36089195]; RC3H1 (BioGRID) [PMID 30209976]; RCC1 (HPRD) [PMID 17158748]; RECQL (BioGRID) [PMID 36089195]; RECQL5 (BioGRID) [PMID 36089195]; RELA (IntAct) [PMID 19103749]; REV3L (IntAct) [PMID 30021884]; REXO4 (BioGRID) [PMID 36089195]; RFC1 (BIND/BioGRID) [PMID 15616580, 36089195]; RFC2 (BioGRID) [PMID 36089195]; RFC4 (BioGRID) [PMID 36089195]; RFC5 (BioGRID) [PMID 36089195]; RFX1 (BioGRID) [PMID 36089195].
H3-3B interacts with RFX5 (BioGRID) [PMID 36089195]; RFXAP (BioGRID) [PMID 36089195]; RHOB (BioGRID) [PMID 34079125]; RIF1 (BioGRID) [PMID 36089195]; RIGI (BioGRID) [PMID 32513696]; RING1 (BioGRID) [PMID 36089195]; RIOK1 (BioGRID) [PMID 21081503]; RIOX2 (BioGRID) [PMID 36089195]; RLF (BioGRID) [PMID 36089195]; RNF113A (BioGRID) [PMID 35819319]; RNF169 (BioGRID) [PMID 36089195]; RNF2 (BioGRID) [PMID 24457600, 36089195]; RNF220 (BioGRID) [PMID 36089195]; RNF38 (BioGRID) [PMID 35568845]; RNF4 (BioGRID) [PMID 32521226]; RNF41 (BioGRID) [PMID 17403666]; RNF8 (BioGRID) [PMID 28507061, 35831895]; RNPS1 (BioGRID) [PMID 36089195]; RO60 (BioGRID) [PMID 35831314]; RPA1 (BioGRID) [PMID 28107649, 36089195]; RPA2 (BioGRID) [PMID 28107649]; RPA3 (DIP) [PMID 19666485]; RPL10 (BIND) [PMID 15669143]; RPS19 (BioGRID) [PMID 35831314]; RPS23 (BioGRID) [PMID 35831314].
H3-3B interacts with RPS3A (BioGRID) [PMID 35831314]; RPS6KA3 (IntAct/BioGRID) [PMID 31980649]; RREB1 (BioGRID) [PMID 36089195]; RRP1 (BioGRID) [PMID 36089195]; RRP15 (BioGRID) [PMID 36089195]; RRP1B (BioGRID) [PMID 36089195]; RRP8 (IntAct) [PMID 18485871]; RSF1 (BioGRID) [PMID 34786730, 36089195]; RUVBL1 (BioGRID) [PMID 35831314]; SAMD1 (BioGRID) [PMID 36089195]; SAP130 (BioGRID) [PMID 17403666]; SATB1 (BioGRID) [PMID 36089195]; SBNO1 (BioGRID) [PMID 36089195]; SCAF11 (BioGRID) [PMID 36089195]; SCMH1 (BioGRID) [PMID 36089195]; SCML2 (BioGRID) [PMID 36089195]; SDE2 (BioGRID) [PMID 36089195]; SENP6 (BioGRID) [PMID 36089195]; SENP7 (BioGRID) [PMID 36089195]; SET (BioGRID) [PMID 27626385]; SETD7 (BioGRID) [PMID 17166833]; SETDB2 (BioGRID) [PMID 36089195]; SF3B1 (BioGRID) [PMID 17403666]; SF3B2 (BioGRID) [PMID 17403666]; SGO1 (BioGRID) [PMID 36089195].
H3-3B interacts with SGO2 (IntAct/BioGRID) [PMID 26186194, 28514442, 33961781]; SHLD3 (IntAct) [PMID 29656893]; SHPRH (BioGRID) [PMID 36089195]; SIN3A (BioGRID) [PMID 36089195]; SIRT1 (IntAct/BioGRID) [PMID 18485871, 36089195]; SLC10A3 (BIND) [PMID 15669143]; SLC16A11 (IntAct) [PMID 28666119]; SLC4A1AP (BioGRID) [PMID 36089195]; SLCO4A1 (BIND) [PMID 15616580]; SLX9 (BioGRID) [PMID 36089195]; SMARCA1 (BioGRID/HPRD) [PMID 16728976, 36089195]; SMARCA4 (BIND/BioGRID/HPRD) [PMID 15616580, 36089195]; SMARCA5 (BIND/BioGRID/HPRD) [PMID 15616580, 16917504, 36089195]; SMARCAD1 (BioGRID) [PMID 36089195]; SMARCB1 (BioGRID) [PMID 36089195]; SMARCC1 (BioGRID) [PMID 36089195]; SMARCC2 (BioGRID) [PMID 36089195]; SMARCD2 (BioGRID) [PMID 36089195]; SMARCE1 (BioGRID) [PMID 36089195]; SMC1A (BioGRID) [PMID 36089195]; SMC3 (BioGRID) [PMID 36089195]; SMC6 (BioGRID) [PMID 36089195]; SMCHD1 (BioGRID) [PMID 36089195]; SMURF1 (BioGRID) [PMID 34662580]; SNAPC4 (BioGRID) [PMID 36089195].
H3-3B interacts with SNRPF (BIND) [PMID 15616580]; SNX2 (BioGRID) [PMID 22863883]; SNX6 (BioGRID) [PMID 22863883]; SOAT2 (BIND) [PMID 15616580]; SOX9 (BioGRID) [PMID 36089195]; SP1 (BIND) [PMID 15616580]; SPAG4 (BIND) [PMID 15616580]; SPAG9 (BioGRID) [PMID 35831314]; SPEN (BioGRID) [PMID 36089195]; SPIN1 (BioGRID) [PMID 36089195]; SPTY2D1 (BioGRID) [PMID 33961781]; SRBD1 (BioGRID) [PMID 36089195]; SRC (BIND) [PMID 15616580]; SRCAP (BioGRID) [PMID 36089195]; SS18 (HPRD) [PMID 11591653]; SSRP1 (BioGRID) [PMID 17403666, 21969370, 33961781, 36089195]; STAG1 (BioGRID) [PMID 36089195]; STAG2 (BIND/BioGRID) [PMID 15669143, 36089195]; STEEP1 (BioGRID) [PMID 36089195]; SUB1 (BioGRID) [PMID 36089195]; SUPT16H (BIND/BioGRID/HPRD) [PMID 15616580, 17403666, 33961781, 36089195]; SUPT6H (BioGRID) [PMID 33961781]; SURF4 (BioGRID) [PMID 36089195]; SUV39H1 (IntAct/BioGRID) [PMID 17172641, 18485871, 36089195]; SUV39H2 (BioGRID) [PMID 36089195].
H3-3B interacts with SUZ12 (IntAct/BioGRID) [PMID 24183680, 36089195]; SYNPO (BioGRID) [PMID 36089195]; SYTL5 (BIND) [PMID 15669143]; TADA2B (BioGRID) [PMID 36089195]; TAF1 (BioGRID) [PMID 36089195]; TAF2 (BioGRID) [PMID 36089195]; TAF3 (IntAct/BioGRID) [PMID 20953165, 36089195]; TAF4 (BioGRID) [PMID 36089195]; TAF5 (IntAct) [PMID 20953165]; TAF6 (IntAct) [PMID 20953165]; TBC1D1 (BIND) [PMID 15616580]; TBL1X (BIND) [PMID 15669143]; TBX3 (BIND) [PMID 15616580]; TCF20 (BioGRID) [PMID 36089195]; TCF7L2 (BioGRID) [PMID 36089195]; TEAD1 (BioGRID) [PMID 36089195]; TFAM (IntAct) [PMID 22453275]; TFAP2A (BioGRID) [PMID 23828041, 36089195]; TFDP1 (BioGRID) [PMID 36089195]; TGM3 (BIND) [PMID 15616580]; TH (BioGRID) [PMID 22539306]; THOC2 (BIND) [PMID 15669143]; THRAP3 (BioGRID) [PMID 17403666, 35831314]; THRB (HPRD) [PMID 16917504]; THYN1 (BioGRID) [PMID 36089195].
H3-3B interacts with TIAM1 (IntAct) [PMID 35914814]; TIMELESS (BioGRID) [PMID 33961781, 36089195]; TIMP1 (BIND) [PMID 15669143]; TKTL1 (BIND) [PMID 15669143]; TLE2 (HPRD) [PMID 9334241]; TMA16 (BioGRID) [PMID 36089195]; TMEM187 (BIND) [PMID 15669143]; TMPO (BioGRID) [PMID 36089195]; TNPO1 (BioGRID) [PMID 35831314]; TOMM20 (BioGRID) [PMID 33961781]; TOMM70 (IntAct) [PMID 36217030]; TONSL (BioGRID) [PMID 33961781]; TOP1 (BioGRID/HPRD) [PMID 17158748, 20504901, 36089195]; TOP2A (BioGRID) [PMID 20504901, 36089195]; TOP2B (BioGRID) [PMID 36089195]; TOP3B (IntAct/BioGRID) [PMID 24981860]; TOPBP1 (BioGRID) [PMID 36089195]; TPX2 (BioGRID) [PMID 36089195]; TRIM24 (BioGRID) [PMID 36089195]; TRIM28 (BioGRID) [PMID 17403666]; TRIM31 (BioGRID) [PMID 34650049]; TRIM67 (BioGRID) [PMID 36215168]; TRIP12 (BioGRID) [PMID 36089195]; TRIR (BioGRID) [PMID 36089195]; TRMT6 (BIND/BioGRID) [PMID 15616580, 36089195].
H3-3B interacts with TRMT61A (BioGRID) [PMID 36089195]; TRRAP (BioGRID) [PMID 36089195]; TRUB1 (BioGRID) [PMID 36089195]; TSHZ3 (BioGRID) [PMID 36089195]; TSPYL5 (IntAct/BioGRID) [PMID 24981860]; TSR1 (BioGRID) [PMID 35831314, 36089195]; TUBA1B (BioGRID) [PMID 36089195]; TUBB4B (BioGRID) [PMID 35831314]; U2AF2 (BioGRID) [PMID 35831314]; UBN1 (BioGRID) [PMID 21047901, 22195966, 26159857, 27217568, 33961781, 36089195]; UBN2 (BioGRID) [PMID 33961781, 36089195]; UBR7 (BioGRID) [PMID 33961781, 34786730, 36089195]; UBTF (BioGRID) [PMID 36089195]; UFL1 (BioGRID) [PMID 32807901]; UHRF1 (BioGRID) [PMID 33170271, 36089195]; UHRF2 (BioGRID) [PMID 36089195]; UIMC1 (BioGRID) [PMID 36089195]; UNG (BioGRID) [PMID 36089195]; UNK (BioGRID) [PMID 25737280]; UQCC1 (BIND) [PMID 15616580]; USF1 (BioGRID) [PMID 36089195]; USP15 (BioGRID) [PMID 35831314]; USP3 (BioGRID) [PMID 36089195]; USP39 (BioGRID) [PMID 36089195]; USP48 (BioGRID) [PMID 36089195].
H3-3B interacts with USP7 (BioGRID) [PMID 36089195]; VARS1 (BioGRID) [PMID 35831314]; VCP (BioGRID) [PMID 35562734]; VEZF1 (BioGRID) [PMID 36089195]; VPS26A (BioGRID) [PMID 22863883]; VPS29 (BioGRID) [PMID 22863883]; VPS35 (BioGRID) [PMID 22863883]; VRK1 (BioGRID) [PMID 28927264, 36089195]; VRK3 (BioGRID) [PMID 28927264, 36089195]; WAPL (BioGRID) [PMID 36089195]; WDR19 (BIND) [PMID 15616580]; WDR5 (IntAct/BioGRID) [PMID 17041588, 19556245, 33022573, 36089195]; WDR70 (BioGRID) [PMID 36089195]; WDR76 (BioGRID) [PMID 27248496, 31353912, 36089195]; WDR77 (HPRD) [PMID 17158748]; WDR82 (BioGRID) [PMID 36089195]; WIZ (BioGRID) [PMID 33961781, 36089195]; WNK1 (BIND) [PMID 15616580]; WRN (BioGRID) [PMID 36089195]; WWP2 (BioGRID) [PMID 31048545]; XIAP (BIND) [PMID 15669143]; XPC (BioGRID) [PMID 33961781, 36089195]; XRCC1 (BioGRID) [PMID 36089195]; XRCC5 (DIP/BioGRID/HPRD) [PMID 17158748, 19666485, 20504901, 36089195]; XRCC6 (DIP/BioGRID/HPRD) [PMID 17158748, 19666485, 20504901, 36089195].
H3-3B interacts with YY1 (BioGRID) [PMID 36089195]; ZBTB10 (BioGRID) [PMID 36089195]; ZBTB11 (BioGRID) [PMID 36089195]; ZBTB21 (BioGRID) [PMID 36089195]; ZBTB40 (BioGRID) [PMID 36089195]; ZBTB9 (BioGRID) [PMID 36089195]; ZEB2 (BioGRID) [PMID 36089195]; ZFP1 (BioGRID) [PMID 36089195]; ZFP82 (BioGRID) [PMID 36089195]; ZFP91 (BioGRID) [PMID 36089195]; ZHX1 (BioGRID) [PMID 36089195]; ZHX3 (BioGRID) [PMID 36089195]; ZIC3 (BIND) [PMID 15669143]; ZKSCAN4 (BioGRID) [PMID 36089195]; ZMYM2 (BioGRID) [PMID 36089195]; ZMYM3 (BioGRID) [PMID 36089195]; ZMYM4 (BioGRID) [PMID 36089195]; ZMYND11 (BioGRID) [PMID 24590075, 36089195]; ZNF12 (BioGRID) [PMID 36089195]; ZNF131 (BioGRID) [PMID 36089195]; ZNF136 (BioGRID) [PMID 36089195]; ZNF146 (BioGRID) [PMID 36089195]; ZNF148 (BioGRID) [PMID 36089195]; ZNF174 (BioGRID) [PMID 36089195]; ZNF184 (BioGRID) [PMID 36089195].
H3-3B interacts with ZNF226 (BioGRID) [PMID 36089195]; ZNF24 (BioGRID) [PMID 36089195]; ZNF280C (BioGRID) [PMID 36089195]; ZNF280D (BioGRID) [PMID 36089195]; ZNF281 (BioGRID) [PMID 36089195]; ZNF292 (BioGRID) [PMID 36089195]; ZNF362 (BioGRID) [PMID 36089195]; ZNF384 (BioGRID) [PMID 36089195]; ZNF451 (BioGRID) [PMID 36089195]; ZNF483 (BioGRID) [PMID 36089195]; ZNF512 (BioGRID) [PMID 36089195]; ZNF512B (BioGRID) [PMID 36089195]; ZNF567 (BioGRID) [PMID 36089195]; ZNF570 (BioGRID) [PMID 36089195]; ZNF592 (BioGRID) [PMID 36089195]; ZNF644 (BioGRID) [PMID 33961781, 36089195]; ZNF649 (BioGRID) [PMID 36089195]; ZNF711 (BioGRID) [PMID 36089195]; ZNF770 (BioGRID) [PMID 36089195]; ZNF776 (BioGRID) [PMID 36089195]; ZNF780A (BioGRID) [PMID 36089195]; ZNF8 (BioGRID) [PMID 36089195]; ZNF845 (BioGRID) [PMID 36089195]; ZSCAN18 (BioGRID) [PMID 36089195]; ZSCAN21 (BioGRID) [PMID 36089195].
H3-3B interacts with ZSCAN26 (BioGRID) [PMID 36089195].
H3-3B is in a complex with ASF1A (CORUM) [PMID 14718166]; ASF1B (CORUM) [PMID 14718166]; H4C1 (CORUM) [PMID 14718166]; H4C11 (CORUM) [PMID 14718166]; H4C12 (CORUM) [PMID 14718166]; H4C13 (CORUM) [PMID 14718166]; H4C14 (CORUM) [PMID 14718166]; H4C15 (CORUM) [PMID 14718166]; H4C16 (CORUM) [PMID 14718166]; H4C2 (CORUM) [PMID 14718166]; H4C3 (CORUM) [PMID 14718166]; H4C4 (CORUM) [PMID 14718166]; H4C5 (CORUM) [PMID 14718166]; H4C6 (CORUM) [PMID 14718166]; H4C8 (CORUM) [PMID 14718166]; H4C9 (CORUM) [PMID 14718166]; HAT1 (CORUM) [PMID 14718166]; HIRA (CORUM) [PMID 14718166]; IPO4 (CORUM) [PMID 14718166]; NASP (CORUM) [PMID 14718166]; RBBP4 (CORUM) [PMID 14718166].